Organism: Homo sapiens
Source: ChEA3 tissue library, endocrine glands
Content: genes co-expressed with the factor in samples of this tissue

Co-expressed genes (300):
CDC50A, ARF3, GLTPD2, HSFX1, CTD-2331H12.5, CPLANE2, RFXAP, RIBC2, RAB15, MAP7, MAGEE1, EFCAB14, AC006449.1, AC006449.2, ALCAM, PTPN23, PHC1P1, ZNF664, FCF1P2, NUCB1, DCTN1, STEAP3, RAPGEF5, KIAA1549L, PLEKHB1,
AHCYL1, ODAD4, PCDHAC2, ATP5PBP5, CD59, SYT12, RCAN1, AF186192.5, MORN5, DMRT2, TSPAN9, HMCES, OR7E14P, DPY19L2P5, RP11-27I1.6, NLRP5, MBP, CFAP95, MCIDAS, LRRC61, BX842568.2, RP13-608F4.5, GCM2, ANXA7, SMKR1,
KLF17P2, KLHDC7B, RCBTB1, UPK3A, ARHGEF37, RP1-128M12.3, GMIP, TJP2, ERP29, ATP6AP2, EPB41L3, TDRKH, TSSK5P, RAB5B, MYO6, CGN, CRACD, TMED10P2, BX842568.1, DENND1C, MLLT6, ESRRG, STT3A, CLIC6, HMGA1P8,
CANT1, CASR, LRP10, ZBED10P, SHTN1, TIGD3, SYCP2L, ARL6, PCDHAC1, PTH, RPS15AP36, LRRC10B, GNB1, AMOT, AC006994.3, LOC102723475, TM4SF5, POU2AF2, WWC1, BCL2L2, FBP1, ARHGAP44, RP5-1187M17.10, TBC1D1, CD4,
MINK1, VMO1, PPM1H, TNIP1, HCG4, ACTN4, RAB19, HOOK1, SLC6A1, KIF13B, SLC36A1, PDZD8, LACC1, PEX5, DMRT3, GREM2, RP11-730A19.9, RAB41, CXCL16, ACTR1B, TEAD3, PACS1, S100A11, DIAPH1, BSPRY,
TEX261, EIF4E3, CTC-281F24.5, DHRS7, CYB561, CBX7, WDTC1, FAM27B, EEIG1, ZNF575, TNFRSF18, ISY1-RAB43, TATDN2, DND1P1, ZC4H2, FAAH2, ITM2C, SMC1A, SLC12A4, PRRC2A, CD9, RAB17, KCNJ16, ACSL3, IPMK,
SYK, TNK1, HNRNPA2B1, EYA2, TINF2, ZC3H7B, ZMYND11, CD109, ADGRG2, GCNT1, EIF2AK1, SLC4A2, TAF15, LANCL1, INPP1, TSLIG3A, GPR160, PALLD, SEL1L3, UPF1, ZBTB22, ALDH3B2, SPRYD3, ZBTB4, RNF225,
FBXW4, ENTREP2, SCRN1, ID2, MGAT4A, RNF217, PAM, PVALB, CDIPT, FAM107B, RP11-407N17.3, ZC3H13, ESPN, PLCL1, PTMS, HCG4P3, FRMPD4, IGFL3, MYOF, GPR88, DDR1, PLCB1, SPINT2, CAPG, HLA-A,
RAB11FIP3, MICOS10-NBL1, H1-0, PERP, SEPTIN5, PPP1R26, CCDC86, CSRP1, ATP1A1, ATP9A, FLII, MYO1C, OSGIN2, ZNF204P, PARP1, C21orf140, CITED2, RP11-603B24.2, FBLN1, EXD2, RP11-177C12.1, SLC39A1, FAM120A, VPS26B, N4BP3,
PDE4A, GLS, GATA3, TOM1L1, ADAM23, TMEM61, PDCD6IP, PTPA, PTN, SLC39A7, ABCG4, LZTS1, CLTRN, YWHAE, C11orf42, EPOP, CH507-210P18.3, CCNO, XXCOS-LUCA11.5, UBE2FP1, IQCE, TC2N, SIX1, DMTN, PBX3,
SERBP1, HNRNPD, LARP1, COBL, KRTCAP3, KRT40, MYO5A, PALM3, CRB3, ATP1B1, PRSS22, ATP2C1, EMX1, ARTN, NUCB2, SNPH, NFIC, CENPS, CLEC2L, EXOC7, RRM2B, HIRIP3, SLC7A8, PLA2G4A, SH3GLB2,
BUD13P1, ST14, VDR, MCC, CYP39A1, WWP1, SLC7A7, SLAIN1, PAX1, AGPS, ACTR2, PDLIM1, VN1R85P, ENPP4, AC112229.1, RTN1, RAB11FIP5, PRDM4, HSPB8, UBE2CP2, SLC25A23, CTNNA1, ZNF837, DAB2IP, EPHA1

Transcription factor: TIGD4 (tigger transposable element derived 4)
